Relations of Homo sapiens ALAD in curated interaction databases, through Pathway Commons

ALAD interacts with ACTR2 (BioGRID) [PMID 22863883]; AGFG1 (BioGRID) [PMID 22863883]; ANKRD22 (BioGRID) [PMID 33961781]; ARHGEF35 (IntAct/BioGRID) [PMID 28514442, 33961781]; ATP6AP2 (BioGRID) [PMID 33961781]; CCDC103 (IntAct/BioGRID) [PMID 28514442]; CCNC (BioGRID) [PMID 33961781]; CNN2 (IntAct/BioGRID) [PMID 26186194, 28514442]; DBNL (BioGRID) [PMID 22863883]; EFL1 (BioGRID) [PMID 35831314]; FKBP10 (BioGRID) [PMID 35831314]; GMFB (BioGRID) [PMID 33961781]; GON7 (BioGRID) [PMID 22863883]; GOT1 (BioGRID) [PMID 33961781]; GPN1 (BioGRID) [PMID 22863883]; HSPBP1 (BioGRID) [PMID 22863883]; HUNK (IntAct) [PMID 35914814]; IFNA4 (BioGRID) [PMID 33961781]; ISOC2 (IntAct/BioGRID) [PMID 28514442, 33961781]; LAP3 (BioGRID) [PMID 22863883]; LPP (BioGRID) [PMID 22863883]; LYRM9 (BioGRID) [PMID 26287972]; OGT (BioGRID) [PMID 22863883]; P3H1 (BioGRID) [PMID 22863883]; PARP1 (BioGRID) [PMID 35831314].
ALAD interacts with PLK2 (IntAct/BioGRID) [PMID 28514442]; PPME1 (BioGRID) [PMID 22863883]; PRNP (IntAct/BioGRID) [PMID 29791485]; RASGRP2 (BioGRID) [PMID 33961781]; RIGI (BioGRID) [PMID 32513696]; RPRD1B (BioGRID) [PMID 22863883]; SEPTIN10 (BioGRID) [PMID 35831314]; STAT5B (BioGRID) [PMID 26344197]; SURF2 (BioGRID) [PMID 22863883]; TOM1L1 (BioGRID) [PMID 22863883]; TPM4 (BioGRID) [PMID 33961781]; TRIM67 (BioGRID) [PMID 36215168]; TXNDC5 (BioGRID) [PMID 35831314]; VCP (BioGRID) [PMID 35562734]; WDR4 (BioGRID) [PMID 22863883]; ZPR1 (BioGRID) [PMID 22863883].